Organism: Homo sapiens
Source: Enrichr library Jensen DISEASES Experimental 2025
Set type: genes associated with a disease
Resource: http://diseases.jensenlab.org/

Genes (9):
- ABCG2 (ATP binding cassette subfamily G member 2 (JR blood group))
- ACAD10 (acyl-CoA dehydrogenase family member 10)
- ALDH2 (aldehyde dehydrogenase 2 family member)
- CNTN5 (contactin 5)
- MAPKAPK5 (MAPK activated protein kinase 5)
- PKD2 (polycystin 2, transient receptor potential cation channel)
- SLC2A9 (solute carrier family 2 member 9)
- SPP1 (secreted phosphoprotein 1)
- WDR1 (WD repeat domain 1)

Gene list: HYPERURICEMIA
